Phenotype: abnormal cerebral cortex pyramidal cell morphology
Species: Mus musculus
Database: Mouse Genome Informatics, Mammalian Phenotype annotations of single-gene genotypes
Description: any structural anomaly of the projection neurons in the pyramidal cell layer of the cerebral cortex
Identifier: MP:0009969
Synonyms: abnormal cerebral cortex projection neuron morphology; abnormal cerebral cortex pyramidal neuron morphology
Parent terms: is a abnormal cerebral cortex morphology; is a abnormal neuron morphology
Child terms with annotated genes: decreased cerebral cortex pyramidal cell number (6); ectopic cerebral cortex pyramidal cells (1); cerebral cortex pyramidal cell degeneration (1)

Genes whose perturbation gives this phenotype (26):
- Abi2 (abl interactor 2): Abi2<tm1Pen>/Abi2<tm1Pen> PMID:15572692
- Abl2 (ABL proto-oncogene 2, non-receptor tyrosine kinase): Abl2<tm1Ajk>/Abl2<tm1Ajk> PMID:15987940
- Atp6v0a1 (ATPase, H+ transporting, lysosomal V0 subunit A1): Atp6v0a1<em2Hisa>/Atp6v0a1<em2Hisa> PMID:33833240
- Braf (B-Raf proto-oncogene, serine/threonine kinase): Braf<tm1(ARAF)Urr>/Braf<tm1(ARAF)Urr> PMID:16980614
- Cdk5r1 (cyclin dependent kinase 5, regulatory subunit 1): Cdk5r1<tm1Lht>/Cdk5r1<tm1Lht> PMID:9010203
- Chl1 (cell adhesion molecule L1-like): Chl1<tm1Mtg>/Chl1<+> PMID:18046458
- Chrna7 (cholinergic receptor, nicotinic, alpha polypeptide 7): Chrna7<tm1Bay>/Chrna7<tm1Bay> PMID:24983521
- Cntn6 (contactin 6): Cntn6<tm1Kwat>/Cntn6<+> PMID:18046458
- Dnajc30 (DnaJ heat shock protein family (Hsp40) member C30): Dnajc30<tm1(KOMP)Vlcg>/Dnajc30<tm1(KOMP)Vlcg> PMID:30318146
- Dyrk1a (dual-specificity tyrosine phosphorylation regulated kinase 1a): Dyrk1a<tm1Mla>/Dyrk1a<+> PMID:16137572
- Fgf2 (fibroblast growth factor 2): Fgf2<tm1Doe>/Fgf2<tm1Doe> PMID:11826116
- Foxg1 (forkhead box G1): Foxg1<tm1(cre)Skm>/Foxg1<+> PMID:27001178
- Gm2a (GM2 ganglioside activator protein): Gm2a<tm1Rlp>/Gm2a<tm1Rlp> PMID:9223328
- Jam3 (junction adhesion molecule 3): Jam3<tm1Rha>/Jam3<tm1Rha> PMID:23029139
- Kalrn (kalirin, RhoGEF kinase): Kalrn<tm1Ppen>/Kalrn<tm1Ppen> PMID:19625617
- Manba (mannosidase, beta A, lysosomal): Manba<tm1Khf>/Manba<tm1Khf> PMID:16377659
- Mapk8ip3 (mitogen-activated protein kinase 8 interacting protein 3): Mapk8ip3<tm1Plhn>/Mapk8ip3<tm1Plhn> PMID:15572149
- Olig1 (oligodendrocyte transcription factor 1): Olig1<tm1(cre)Rth>/Olig1<tm1(cre)Rth> PMID:24507192
- Otc (ornithine transcarbamylase): Otc<spf>/Y PMID:9630607
- Pcmt1 (protein-L-isoaspartate (D-aspartate) O-methyltransferase 1): Pcmt1<tm1Shs>/Pcmt1<tm1Shs> PMID:9482793
- Pten (phosphatase and tensin homolog): Pten<tm1Engc>/Pten<tm1Engc> PMID:24470394
- Ptpra (protein tyrosine phosphatase receptor type A): Ptpra<tm1Cjp>/Ptpra<tm1Cjp> PMID:18046458
- Sema3a (sema domain, immunoglobulin domain (Ig), short basic domain, secreted, (semaphorin) 3A): Sema3a<tm1Mcf>/Sema3a<tm1Mcf> PMID:8849723
- Tuba1a (tubulin, alpha 1A): Tuba1a<Rgsc1736>/Tuba1a<+> PMID:22101068
- Vcp (valosin containing protein): Vcp<tm1.1Hiok>/Vcp<+> PMID:34130995
- Zbtb20 (zinc finger and BTB domain containing 20): Zbtb20<Tg(PDGFB-APPSwInd)20Lms>/0 PMID:17360894

Further genes annotated to more specific terms (5):
- Clcn3 (chloride channel, voltage-sensitive 3)
- Clcn7 (chloride channel, voltage-sensitive 7)
- Epg5 (ectopic P-granules 5 autophagy tethering factor)
- Kat6b (K(lysine) acetyltransferase 6B)
- Kif14 (kinesin family member 14)
